O-acetyl-ADP-ribose deacetylase activity
Bos taurus, Gene Ontology annotations

Catalysis of the reaction O-acetyl-ADP-ribose + H2O = ADP-ribose + acetate. Removes the acetyl group from either the 2'' or 3'' position of O-acetyl-ADP-ribose.

Identifier: GO:0061463
Parent terms: is a deacetylase activity; is a carboxylic ester hydrolase activity
Aspect: molecular function
Evidence codes: IEA electronic annotation; ISS sequence or structural similarity

Genes annotated directly (3):
- ADPRS (ADP-ribosylserine hydrolase): enables, IEA; ISS
- OARD1 (O-acyl-ADP-ribose deacylase 1): enables, ISS; IEA
- MACROD1 (mono-ADP ribosylhydrolase 1): enables, IEA; ISS
